Organism: Rattus norvegicus
Source: Gene Ontology annotations
Aspect: molecular function
Evidence codes: IBA biological aspect of ancestor; IDA direct assay; IEA electronic annotation; IMP mutant phenotype; ISO sequence orthology; ISS sequence or structural similarity

Genes annotated directly (5):
- Slc1a6 (solute carrier family 1 member 6): enables, IBA; ISO
- Slc1a2 (solute carrier family 1 member 2): enables, IDA PMID:1448170; ISS; IBA; ISO
- Slc1a7 (solute carrier family 1 member 7): enables, IBA; IEA; ISO
- Slc1a1 (solute carrier family 1 member 1): enables, IDA PMID:16128593; IBA; ISO
- Slc1a3 (solute carrier family 1 member 3): enables, IMP PMID:1279699; ISS; IBA; ISO

GO term: glutamate:sodium symporter activity
Enables the transfer of a solute or solutes from one side of a membrane to the other according to the reaction: glutamate(out) + Na+(out) = glutamate(in) + Na+(in).
Identifier: GO:0015501
Synonyms: sodium/excitatory glutamate symporter activity
Parent terms: is a amino acid:sodium symporter activity; is a sodium:dicarboxylate symporter activity
Child terms with annotated genes: high-affinity L-glutamate transmembrane transporter activity (4)
